Abnormal epididymis morphology
Homo sapiens, Human Phenotype Ontology gene annotations

An abnormality of the epididymis.

Identifier: HP:0009714
Synonyms: Abnormality of the epididymis
Parent terms: is a Abnormal male internal genitalia morphology
Child terms with annotated genes: Epididymitis (21); Papillary cystadenoma of the epididymis (5); Epididymal cyst (5); Spermatocele (1)

Genes with this phenotype in their diseases (1):
- DHH (desert hedgehog signaling molecule): 46,XY sex reversal 7 (OMIM:233420, frequent)

Further genes annotated to more specific terms (29):
VHL KLRC4 EP300 BTK IL23R IL10 UBAC2 IGKC C4A HNF1B FAS PSMB8 PIK3CA IGHG2 CREBBP IFNGR1 MEFV SRCAP UNG CLDN2 IL12A CCR1 LYN CCND1 IL12A-AS1
STAT4 ERAP1 TLR4 HLA-B
